Gene set: Prolactinoma
Species: Homo sapiens
Database: Enrichr library GeDiPNet 2023
Set type: genes associated with a disease
Resource: http://gedipnet.bicnirrh.res.in/

Genes (13):
- AIP (AHR interacting HSP90 co-chaperone)
- BMP4 (bone morphogenetic protein 4)
- CDH23 (cadherin related 23)
- CDKN1A (cyclin dependent kinase inhibitor 1A)
- CDKN1B (cyclin dependent kinase inhibitor 1B)
- CDKN2B (cyclin dependent kinase inhibitor 2B)
- CDKN2C (cyclin dependent kinase inhibitor 2C)
- CEBPD (CCAAT enhancer binding protein delta)
- GPR101 (G protein-coupled receptor 101)
- LRP2 (LDL receptor related protein 2)
- MEN1 (menin 1)
- PRKAR1A (protein kinase cAMP-dependent type I regulatory subunit alpha)
- PRL (prolactin)
